Compound: BENSULIDE
Species: Homo sapiens
Database: DSigDB
Evidence: PubChem bioassay activity

Targets (8):
- AHR (aryl hydrocarbon receptor): Potency 5.4483 uM; AhR Potency (uM) 5.7711 uM
- AR (androgen receptor): Potency 38.8952 uM; AR Potency (uM) 68.5896 uM
- CYP19A1 (cytochrome P450 family 19 subfamily A member 1): Potency 68.5896 uM
- ESR1 (estrogen receptor 1): Potency 30.6379 uM; ER Potency (uM) 54.4827 uM; Potency 54.941 uM; Ratio Potency (uM) 57.0904 uM
- NFE2L2 (NFE2 like bZIP transcription factor 2): Ratio Potency (uM) 28.924 uM
- NR1H4 (nuclear receptor subfamily 1 group H member 4)
- NR1I2 (nuclear receptor subfamily 1 group I member 2): Potency 1.122 uM; Potency 1.5849 uM
- PPARG (peroxisome proliferator activated receptor gamma): Potency 43.6412 uM; Potency 44.6684 uM
